# SETDB2 (SET domain bifurcated histone lysine methyltransferase 2)

Organism: Homo sapiens
Source: ChEA3 tissue library, lymphatic
Content: genes co-expressed with the factor in samples of this tissue

Co-expressed genes (300):
TTC14, ZFC3H1, N4BP2L2, NKTR, ZNF37BP, ATM, RNASEL, IRAK4, PNISR, C8orf44, PHC3, ZBTB25, CREBRF, SPG11, CENPC, RESF1, CLEC2D, PGBD2, SCAF11, BTAF1, ITSN2, NHLRC3, GPALPP1, OGT, CARF,
PHF11, ANKRD49, MTRF1, RABGAP1L, PCF11, ANGEL2, WDR33, RC3H1, RIPOR2, RSRP1, GVINP1, FNBP4, RICTOR, CCDC66, RHD, CLK4, ZNF708, DDX6, ZNF224, KDM4C, HELB, SF3B1, LNPEP, PPP4R3A, KRIT1,
TASOR, ZNF585B, ZNF655, CYB5R5, BICRAL, ZNF527, ZNF585A, TMEM116, DOCK11, ZNF548, TRMT13, SMCHD1, MARCHF1, ABHD18, CYP2R1, EPM2AIP1, ZNF138, PCNX2, TRMT10B, FAM78A, NAA25, PWWP2A, USP15, PPIAL4G, ALG13,
NAA16, CCDC88C, TMEM154, MED28, MPV17L, INTS6L, MTERF4, DOCK8, TEX35, HERC4, ANKRD12, ZNF558, MALT1, RNF19A, BTN3A3, TUT4, RELCH, GCNA, OGA, ZNF493, ZNF800, ZNF546, RP11-111M22.2, CNTRL, GS1-124K5.2,
RBM39, FBXW7, PARP15, CYTH1, DHX36, SLC16A7, SP140L, AGO3, DMTF1, VPS13C, TMEM170A, PPM1K, C2orf81, OFD1, RNPC3, RBM26, PIKFYVE, ARL17B, ZNF33A, BTLA, MRE11, RALGAPA1, TP53INP1, DDX50P1, ZNF606,
YAF2, EVI2B, ZBTB24, ZNF226, ZBTB37, ESCO1, RASA2, HINFP, TRANK1, TRIM22, MPHOSPH8, RP11-488L18.4, XKR6, USP16, GPR83, BIRC3, RNF216, PTPRC, CTC-559E9.6, AMPD3, CXorf38, VMAC, SYNRG, TRIM38, BRWD1,
ZNF430, DENND4A, GOLGA6L22, SLC46A3, TRAF5, ZNF776, EZH1, RCSD1, AL354822.1, RABL2B, MAP3K2, ANKRD44, EMB, ZNF506, CCNT2, BTN3A1, UBAP1L, ENTPD4, ZNF207, ZNF440, AKAP10, CASD1, NEMF, ZNF333, GPCPD1,
ZNF100, MTX3, SHISA9, LPAR5, PAG1, ICE2, CCDC122, MBNL1, UVSSA, MSL2, SMG1, ZNF107, ZNF600, ATF7IP, ZBTB11, IKZF1, PDE7A, ATP8A1, WBP2NL, ARID4B, FNTA, ZNF396, NGLY1, LDHAL6CP, GPR155,
ZNF419, ISG20, CGGBP1, RP11-213G2.3, ZNF594, ATP2B1, MYSM1, JAK3, FAM13B, OMA1, PARVG, MED17, LINS1, PIP4K2A, RBL2, S100PBP, POLG2, ZMYM6, MFSD8, SETX, SPINK9, ZNF233, HTN3, SLC4A5, CEP85L,
ZFP14, DZIP3, DDHD1, AC011816.1, ZNF789, CTAGE7P, ZBTB44, JMJD1C, MORC3, MITD1, DDX17, CEP57, CTC-281F24.3, CAPN7, CDK13, LIMD2, L2HGDH, PIAS1, NDUFAF7, LPIN1, TRA2B, XRN1, CCDC39, FAM111A, DYNLT2,
ERMN, ZNF169, COA1, FAM120C, ZKSCAN3, DPP8, OTULIN, CASP8, TNFAIP8, ZNF791, ZC3H11A, PRCD, USP45, CHD2, TCEANC2, PPP1R3E, BBIP1, PDE6C, ZNF26, KANSL1, DOP1A, ZNF329, LAX1, NOS1, ZNF12,
PPIP5K2, P2RY10, RP11-835E18.4, PEBP1P3, CERT1, ZNF160, GOLGA2P5, ZNF767P, SECISBP2, ATG2B, ZC3H12D, CREBZF, ZNF626, SEC14L6, PRP4K, EVI2A, SLC60A2, ALG10B, GABPB2, CEP44, SFI1, NXNL2, NLRC5, ZNF253, ZNF350
